Organism: Homo sapiens
Source: DisGeNET, all sources
Class: Congenital Abnormality

Score 0.3 or more (5):
ALX3, ALX1, ALX4, EFNB1, IRX5

Score 0.1 to 0.3 (1):
STRIP1

Score below 0.1, mostly text-mined (10):
- SIX2 (SIX homeobox 2)
- CRP (C-reactive protein)
- CRYGD (crystallin gamma D)
- IRF6 (interferon regulatory factor 6)
- SIX1 (SIX homeobox 1)
- TWIST1 (twist family bHLH transcription factor 1)
- SH2D3A (SH2 domain containing 3A)
- INPP5K (inositol polyphosphate-5-phosphatase K)
- CHD7 (chromodomain helicase DNA binding protein 7)
- HSH2D (hematopoietic SH2 domain containing)

Disease: Frontonasal dysplasia
UMLS: C1876203
